Organism: Bos taurus
Source: Gene Ontology annotations
Aspect: molecular function
Evidence codes: IEA electronic annotation

Genes annotated directly (1):
- BAZ1B (bromodomain adjacent to zinc finger domain 1B): enables, IEA

GO term: histone H2AXY142 kinase activity
Catalysis of the reaction: histone H2AX-tyrosine (position 142) + ATP = (histone H2AX-phosphotyrosine (position 142) + ADP. This reaction is the addition of a phosphate group to the serine residue at position 142 of histone variant H2AX.
Identifier: GO:0140801
Synonyms: gamma-H2AX-S142 kinase activity; histone H2AX-Y142 kinase activity; histone kinase activity (H2AX-Y142 specific)
Parent terms: is a protein tyrosine kinase activity; is a histone H2AX kinase activity
